Disease: diffuse scleroderma
Species: Danio rerio
Database: Alliance of Genome Resources disease annotations
Description: A rapid onset form of SYSTEMIC SCLERODERMA with progressive widespread SKIN thickening over the arms, the legs and the trunk, resulting in stiffness and disability.
Identifier: DOID:1580
Synonyms: diffuse cutaneous systemic sclerosis; Diffuse Systemic Sclerosis; sudden onset scleroderma; sudden onset sclerodermas
Parent terms: is a systemic scleroderma
Evidence codes: IEA electronic annotation

Associated genes (27):
- tlr2 (toll-like receptor 2): implicated via orthology, IEA based on TLR2 (Hsa)
- ctss1 (cathepsin S, ortholog 1): marker via orthology, IEA based on CTSS (Hsa)
- ctss2.1 (cathepsin S, ortholog2, tandem duplicate 1): marker via orthology, IEA based on CTSS (Hsa)
- tap2a (transporter associated with antigen processing, subunit type a): implicated via orthology, IEA based on TAP2 (Hsa)
- wrn (WRN RecQ like helicase): implicated via orthology, IEA based on WRN (Hsa)
- il10 (interleukin 10): marker via orthology, IEA based on IL10 (Hsa)
- zgc:123107 (zgc:123107): implicated via orthology, IEA based on HLA-DQA1 (Hsa)
- ctssl (cathepsin S, like): marker via orthology, IEA based on CTSS (Hsa)
- adipoqb (adiponectin, C1Q and collagen domain containing, b): marker via orthology, IEA based on ADIPOQ (Hsa)
- adipoqa (adiponectin, C1Q and collagen domain containing, a): marker via orthology, IEA based on ADIPOQ (Hsa)
- il17a/f1 (interleukin 17a/f1): marker via orthology, IEA based on IL17F (Hsa)
- kdr (kinase insert domain receptor (a type III receptor tyrosine kinase)): marker via orthology, IEA based on KDR (Hsa)
- si:busm1-194e12.8 (si:busm1-194e12.8): implicated via orthology, IEA based on HLA-DQA1 (Hsa)
- ctss2.2 (cathepsin S, ortholog 2, tandem duplicate 2): marker via orthology, IEA based on CTSS (Hsa)
- tap2c (transporter associated with antigen processing, subunit type c): implicated via orthology, IEA based on TAP2 (Hsa)
- stat4 (signal transducer and activator of transcription 4): implicated via orthology, IEA based on STAT4 (Hsa)
- top2a (DNA topoisomerase II alpha): implicated via orthology, IEA based on TOP2A (Hsa)
- tap2t (transporter associated with antigen processing, subunit type t, teleost specific): implicated via orthology, IEA based on TAP2 (Hsa)
- il13 (interleukin 13): implicated via orthology, IEA based on IL13 (Hsa)
- agt (angiotensinogen): marker via orthology, IEA based on AGT (Hsa)
- tap1 (transporter 1, ATP-binding cassette, sub-family B (MDR/TAP)): implicated via orthology, IEA based on TAP1 (Hsa)
- il17a/f3 (interleukin 17a/f3): marker via orthology, IEA based on IL17F (Hsa)
- cav1 (caveolin 1): implicated via orthology, IEA based on CAV1 (Hsa)
- il6 (interleukin 6 (interferon, beta 2)): marker via orthology, IEA based on IL6 (Hsa)
- mhc2dga (major histocompatibility complex class II DGA gene): implicated via orthology, IEA based on HLA-DQA1 (Hsa)
- irak1 (interleukin 1 receptor associated kinase 1): implicated via orthology, IEA based on IRAK1 (Hsa)
- mhc2daa (major histocompatibility complex class II DAA gene): implicated via orthology, IEA based on HLA-DQA1 (Hsa)
